Organism: Homo sapiens
Source: Enrichr library DSigDB
Set type: genes related to a drug: targets, kinase assay hits, perturbation signatures and literature links
Resource: http://tanlab.ucdenver.edu/DSigDB/DSigDBv1.0/

Genes (15):
NR1H4, TTR, THRB, HSPB1, NR1I2, SERPINA7, THRA, AR, NFE2L2, TFF1, ESR1, PGR, ESR2, PPARG, NR3C1

Gene set: Tetrachlorodian CTD 00001882
